PMC6566080 F9
Homo sapiens, Enrichr library PFOCR Pathways 2023

Study: PMC6566080
Set type: genes read from a pathway figure of a published paper
Resource: https://pfocr.wikipathways.org/

Genes (42):
- CCR6 (C-C motif chemokine receptor 6)
- CNTF (ciliary neurotrophic factor)
- IL6 (interleukin 6)
- CXCL12 (C-X-C motif chemokine ligand 12)
- IL17B (interleukin 17B)
- IL23R (interleukin 23 receptor)
- IL1R2 (interleukin 1 receptor type 2)
- CCR3 (C-C motif chemokine receptor 3)
- MPL (MPL proto-oncogene, thrombopoietin receptor)
- CCR9 (C-C motif chemokine receptor 9)
- IL7R (interleukin 7 receptor)
- CD40LG (CD40 ligand)
- IL1B (interleukin 1 beta)
- TSLP (thymic stromal lymphopoietin)
- CXCR3 (C-X-C motif chemokine receptor 3)
- CXCL5 (C-X-C motif chemokine ligand 5)
- CCR1 (C-C motif chemokine receptor 1)
- IL7 (interleukin 7)
- IL17RB (interleukin 17 receptor B)
- CD40 (CD40 molecule)
- TPO (thyroid peroxidase)
- IL15 (interleukin 15)
- CCR7 (C-C motif chemokine receptor 7)
- CCL20 (C-C motif chemokine ligand 20)
- OSM (oncostatin M)
- CCL4 (C-C motif chemokine ligand 4)
- CXCL2 (C-X-C motif chemokine ligand 2)
- CXCL3 (C-X-C motif chemokine ligand 3)
- IL4 (interleukin 4)
- CXCL6 (C-X-C motif chemokine ligand 6)
- IL23A (interleukin 23 subunit alpha)
- LIF (LIF interleukin 6 family cytokine)
- CCR2 (C-C motif chemokine receptor 2)
- IL2 (interleukin 2)
- CCL3 (C-C motif chemokine ligand 3)
- IL1A (interleukin 1 alpha)
- TNF (tumor necrosis factor)
- IL11 (interleukin 11)
- CXCR4 (C-X-C motif chemokine receptor 4)
- CXCL10 (C-X-C motif chemokine ligand 10)
- IL13 (interleukin 13)
- CCR5 (C-C motif chemokine receptor 5)
